# embryonic digestive tract development

Organism: Gallus gallus
Source: Gene Ontology annotations
Aspect: biological process
Evidence codes: IEA electronic annotation; IEP expression pattern; IMP mutant phenotype; ISA sequence alignment; ISS sequence or structural similarity

The process whose specific outcome is the progression of the gut over time, from its formation to the mature structure during embryonic development. The gut is the region of the digestive tract extending from the beginning of the intestines to the anus.

Genes annotated directly (3):
- SOX9 (SRY-box 9): involved in, IMP PMID:15733673
- TGFB3 (transforming growth factor beta 3): involved in, IEP PMID:9151404
- TGFB2 (transforming growth factor beta 2): involved in, IEP PMID:9151404; ISS; IEA; ISA PMID:10401723

Genes annotated directly: involved in, IEA (4):
PCSK5, PKDCCA, SALL1, STRA6

Further genes annotated to more specific terms (5):
A0A8V0XN14, ID2, RBPMS2, SOX11, TCF21

Identifier: GO:0048566
Parent terms: is a digestive tract development; is a embryonic organ development
Child terms with annotated genes: embryonic digestive tract morphogenesis (5); embryonic ectodermal digestive tract development (1)
